Gene list: Thrombophilia, hereditary
Species: Homo sapiens
Database: Enrichr library DisGeNET
Set type: genes associated with a disease
Resource: https://www.disgenet.org

Genes (11):
F5, PLG, ACE, PRH1, IL31RA, MTHFR, PC, PRH2, LPA, F2, ANXA5
